Organism: Drosophila melanogaster
Source: Alliance of Genome Resources curated wild-type expression

Genes expressed here (1):
- Mhc (Myosin heavy chain): (adult stage, transcript expression) PMID:2116987

Structure: intracoxal trochanter levator muscle cell
Any muscle cell (FBbt:00005074) that is part of some intracoxal trochanter levator muscle (FBbt:00058849).
Identifier: FBbt:00003326
Synonyms: trlm cell; trochanter levator muscle cell
Parent terms: is a muscle cell of leg levator muscle; is a muscle cell of leg flexor muscle; part of intracoxal trochanter levator muscle
